(R)-carnitine transmembrane transport
Rattus norvegicus, Gene Ontology annotations

The process in which (R)-carnitine is transported across a membrane.

Identifier: GO:1902270
Parent terms: is a (R)-carnitine transport; is a carnitine transmembrane transport
Aspect: biological process
Evidence codes: IDA direct assay; IEA electronic annotation; IMP mutant phenotype; ISO sequence orthology; ISS sequence or structural similarity

Genes annotated directly (3):
- Slc22a1 (solute carrier family 22 member 1): involved in, ISS; IEA; ISO
- Slc6a14 (solute carrier family 6 member 14): involved in, IEA; ISO
- Slc22a5 (solute carrier family 22 member 5): involved in, IDA PMID:10454528; IDA PMID:10525100; IMP (has target start location external side of plasma membrane; has target end location cytoplasmic side of plasma membrane) PMID:28257821; ISO
